# 21-Hydroxylase Deficiency (CYP21)

Organism: Rattus norvegicus
Source: SMPDB, Enrichment Map gene sets
Note: members projected from human orthologs

Genes (10):
- Akr1c1 (aldo-keto reductase family 1, member C1)
- Akr1d1 (aldo-keto reductase family 1, member D1)
- Cyp11a1 (cytochrome P450, family 11, subfamily a, polypeptide 1)
- Cyp11b2 (cytochrome P450, family 11, subfamily b, polypeptide 2)
- Cyp11b3 (cytochrome P450, family 11, subfamily b, polypeptide 3)
- Cyp17a1 (cytochrome P450, family 17, subfamily a, polypeptide 1)
- Cyp21a1 (cytochrome P450, family 21, subfamily a, polypeptide 1)
- Hsd11b1 (hydroxysteroid 11-beta dehydrogenase 1)
- Hsd11b2 (hydroxysteroid 11-beta dehydrogenase 2)
- Hsd3b1 (hydroxy-delta-5-steroid dehydrogenase, 3 beta- and steroid delta-isomerase 1)

Identifier: SMP0000576
